Organism: Homo sapiens
Source: Harmonizome dataset TargetScan Predicted Nonconserved microRNA Targets
Set type: microRNA
Association: target gene-microRNA associations predicted using nonconserved miRNA seed sequences
Measurement: association by computational motif search

Genes (487):
SYNJ2BP, PACRGL, DCAF11, PLIN2, MTHFSD, GRIK2, TRAF3IP2, RALB, TCEANC2, YARS2, VTA1, NRDE2, DHODH, TNFRSF25, MTPAP, ZNF776, SYNE2, KIF15, SEC23A, LOC643802, ATP6V1C2, PROS1, PSAP, TGFBR3, BORCS7,
MINDY2, MRPL17, SIRAL1, ZBTB49, EFHD1, TMEM38A, SCD, DCLRE1C, CUL3, ZNF772, CDK12, CALCRL, ZNF594, MLH3, GATA1, ZNF589, DAB2, ENSA, C15orf40, DGKI, NETO1, C2orf81, SYCP2L, RNGTT, JPT1,
ZNF483, PXYLP1, PIK3R3, RPS6KL1, CHURC1, FOXF2, RAP2B, MDC1, ANGPT1, PPARD, EHBP1, SLC14A1, PAX5, ZNF468, TMEM37, OGFOD3, MCL1, PKHD1L1, RO60, JPT2, P2RY6, SLC19A2, GOLGA2, TMEM242, TRAT1,
EP400, BTAF1, HUS1, CHRM2, DNASE2, AARD, MAP9, DDHD2, ZNF644, SEC62, RABL3, COMMD9, CA6, PPFIA2, CNST, BBS10, SLCO2A1, ZNF568, B3GNT7, ZNF365, TLE3, TRIM60, ITPR1, SORD, ZNF662,
ATG10, BCL10, TENM3, GALNT7, AMIGO2, SLC35A3, HMGB3, FBXO17, EEPD1, POLR3F, HNMT, ANKRD16, GDE1, GLP1R, ZNF74, SORBS1, NTRK2, MACIR, GPC4, WDR1, LRP6, CYP2D6, USP30, FOXRED2, TMX3,
SLC5A6, GTPBP1, CDC42SE1, KPNA1, GGCX, TWSG1, MYO10, ZNF786, RPLP0, TIGD6, RANBP6, MAGOHB, TRAF1, ADI1, ST6GAL1, HSPA13, GAN, ATP2A2, LLGL2, SLA, MNS1, NKIRAS1, TBC1D5, GSAP, CEP70,
SAMD7, ZNF664, ZFYVE21, DGKB, EEF1AKMT2, GALNT4, CNTNAP4, DDIT4L, NAA16, KCTD12, HMGCR, MOG, C9orf72, NOTUM, SPTLC1, CCDC198, ZNF674, NAAA, HSF5, KPRP, CREG1, CMBL, GJA5, RPL28, IRGQ,
POC1B-GALNT4, MYB, RAB39B, KCTD20, MKRN1, SELENOV, NDC1, GABARAPL2, COMMD2, OLFML1, AVEN, PLAAT2, MGME1, PHIP, DCTD, SERTAD2, KCNN4, YRDC, TMOD2, ERC2, PRMT2, MACROD2, CBFB, PTPN14, UBE2N,
GALNTL6, OTX2, MYLK, BNIP3L, CACNB2, JADE1, RLIG1, DUT, WIPI1, ANTXR1, IREB2, EFNB2, DNAJC27, CYP7A1, TBC1D20, SIK2, PSME3IP1, SLC2A4, HTR4, AGPAT4, NEK9, ZBED8L, PATE1, SENP7, ARSB,
TNFRSF10A, TMEM100, CACNG1, MDM2, LGALS8, SS18, KCNMB2, MPPE1, ELMOD2, GBP6, STAM, PRRG1, VAT1, DKK3, L2HGDH, ZNF419, ZNF626, SERINC3, HSD17B1, POU2F3, TMEM138, CSGALNACT1, DNPEP, ZG16, EDC3,
FKBP9, ZNF587, MIS18A, XPNPEP2, SERPINH1, DPH6, PRR5L, ZNF587B, ELL2, NYAP2, SMC1A, CNOT10, STK4, ARHGEF3, LONP2, SLC9C1, CHRNA7, VSTM4, SPRR2A, LIAS, UBE2W, ERVV-1, KIFBP, PLXNA2, LPAR4,
AQP9, SRSF7, SLC4A10, MMS22L, SLC22A3, MRPL57, KPNA6, HIPK1, ELOC, RIMS1, PHF20L1, ERN2, ZNF426, PLPP5, BNIP5, SIM2, DPY19L3, CC2D2B, ATG5, WDPCP, N4BP3, SMAP1, DHCR24, SPRR2E, ATP1B3,
ENTPD1, SNRNP200, FBLIM1, CFAP263, NPTN, BOD1, FGF12, MACO1, ZNF286B, ZNF286A, LINC02902, CTLA4, SV2B, JAK2, UAP1L1, B4GALT1, SMIM14, ACADVL, CUBN, VPS26A, AAGAB, GLDN, TP63, SPANXN1, MRPL48,
NDUFA6, SOCS6, NEK2, GCSAML, CCNI, PCDHGB4, COBL, LRRC40, KRABD2, TRPM3, OXGR1, CDK6, PCDHGB7, PCDHGB1, PCDHGB2, PCDHGB6, PEAK3, PRKACB, PCDHGA10, APOL4, PCDHGB5, PCDHGC3, ZNF799, FBXL4, PCDHGB3,
RUBCNL, PCDHGA3, PCDHGA2, PCDHGA8, GPATCH2L, ZNF429, ZMYM6, RPP30, PLEKHA8, TRAPPC3L, PCDHGA9, SLC7A14, PCDHGA1, PCDHGA12, PCDHGA7, PCDHGA5, DGAT2L6, PCDHGA11, GPM6B, PCDHGC5, PCDHGA4, PCDHGC4, BLZF1, PCDHGA6, NARS1,
ZNF875, TUBGCP4, CRYZL1, NREP, FGD4, CCL16, RHOXF2, FASTKD5, ADORA3, LEPROT, DENND4A, ZNF443, ATOSA, L3MBTL3, PCDH11X, CAPN8, SPIRE2, CDRT4, LYRM2, USP31, NUDCD1, MAP3K9, PPFIBP1, IFT38, PLEKHM3,
MCOLN2, MED29, ZNF44, NOCT, RHOXF2B, FHAD1, ZNF582, CASP3, CEP95, STAG3L1, ZFAND1, RCOR3, EZH1, SLU7, INSM2, OTUD6A, ZNF793, ZNF407, C17orf75, TRAF5, CABS1, SH3GL2, SPN, PTPN12, TMC5,
LINC02897, CHPF, NUDT19, XKR8, MRPL22, IL13, KRT73, ATPAF1, SMIM11, TRA2B, PRRG4, MMGT1, CSNK1A1, CUL4B, STAM2, COL21A1, KLHL8, OR51B2, HDAC2, IDH2, ORC3, NLN, PLCG1, POLR3G, AKAP6,
DNAJC22, BRWD1, NCAPH, FLG2, CC2D1A, ZIM3, SLC50A1, CC2D2A, SPATA31J1, ZHX1, CPM, SPATS2L, IGF2BP3, ARHGEF18, PSPH, ALG1, MID1, TRIM25, ZNF277, HSPA9, TRMT10B, LOC100506688, SNX13, NEUROD4, SLC66A1,
DYNC2LI1, SHPRH, GOLM2, TMEM167B, FBXL7, PSMA1, FBXL18, AFG3L2, EPS15, ZNF707, ATMIN, CCNQ

Gene set: hsa-miR-4794
Link: http://www.targetscan.org/cgi-bin/targetscan/vert_70/targetscan.cgi?mirg=hsa-miR-4794
